Organism: Mus musculus
Source: Enrichr library Allen Brain Atlas
Set type: genes expressed above or below the brain average in a brain structure
Resource: http://www.brain-map.org/

Up-regulated or higher (301):
A2m, Abcd2, Ablim1, Ablim3, Acap1, Acvr1c, Adamts19, Adora2a, Aff1, Alpk2, Als2, Alx3, Dao, Apln, Aqp2, Arap2, Arhgap31, Arhgap5, Arhgef26, Arl15, Arpp19, Atoh8, Atp2a3, Avil, B3gnt2,
B3gnt5, Bcl11b, Bmp1, C11ORF54, C3ORF58, C6ORF141, C8ORF46, Cables1, Casq2, Cav2, Cbln3, Ccdc86, Ccng2, Cdc42ep4, Cdca2, Cdh15, Cdh9, Cdhr1, Cebpe, Celf5, Cep76, Chd7, Chmp1b, Chn2, Chrd,
Chrnd, Cib1, CLCA4, Clec11a, CLEC18B, Cnksr2, Cox18, Cpa6, Creb3l4, Crym, Csf3, CXORF56, Dcbld2, Ddn, Dipk1c, Dlgap3, Dlx6, Drd1, Drd2, Dsg3, Dusp5, Dusp6, Dyrk2, E2f2, Echdc2,
Egr3, Emx1, En2, Enc1, Eomes, Eps8l1, Epsti1, Exph5, Extl1, Fabp7, Fam107a, Fam107b, Fam184a, Fgf7, Filip1l, Fosb, Frzb, Fstl4, Gabrd, Gadd45b, Gata3, Gcnt1, Gdf10, Gdpd4, Gipc1,
Gipc2, Gjd4, Gng13, Gng4, Gpa33, Gpbar1, Gpr161, Gpr6, Gpr63, Gpr88, Gprc5c, Gprin3, Grin2a, Grip2, Hand1, Hbegf, Hoxb8, Hoxd12, Icam5, Icmt, Id2, Ier5, Il16, Il17ra, Il4ra,
Ildr1, Iqgap2, Itga5, Itgav, Kank3, Kcna4, Kcnb2, Kcnh3, Kcnj4, Kcnk18, Kcnk2, KIAA1107, KIAA1462, Kif15, Kitl, Klf10, Klhdc1, Klk4, Klk5, Lct, Lgi4, Lgr4, Lgr6, Lhx1, LOC100129924,
LOC100507656, Lpl, Lrrk2, Lta, Ltbp2, Mapk7, Mas1, Mef2a, Mef2c, Mesp2, Mmp24, Mmp25, Mnx1, MRGPRX4, Mtmr12, Mybpc1, Mybpc3, Myl4, Nat8b-ps, Ndst3, Neurod1, Neurod6, Nexn, Nlk, Nobox,
Nol4, Npas2, Npnt, Npr1, Nr2f6, Ntn1, Oplah, Opn1sw, Opn3, Oprd1, Or4e2, Or51b6, Otop2, Padi3, Pak5, Paqr6, Pax6, Pcdhgc5, Pclo, Pcp2, Pde10a, Pde5a, Pde7b, Pde8b, Pdk1,
Pdzrn3, Per2, Pkp2, Pkp3, Pla2g2e, Pla2g2f, Plekha2, Plekhg1, Plpp6, Plxdc1, Plxnd1, Pola2, Prag1, Prex1, Ptger4, Ptprj, Ptprm, Ptprr, Rarb, Rasal3, Rasd2, Rasgrp2, Raver2, Rgl3, Rgs12,
Rgs20, Rgs9, Ric8b, Rps6ka5, Rragd, Rtel1, Rtn4rl2, S1pr3, Sall1, Samd7, Satb2, Scube1, Septin1, Septin8, Serpina9, Ski, Slc10a7, Slc16a8, Slc1a6, Slc35h1, Slc9a2, Slc9a3, Slc9a5, Slc9a9, Smtnl1,
Snai1, Snai2, Sostdc1, Sowaha, Sp8, Spc24, Spink8, Spry2, Srpx, St14, Stard3, Stard8, Stk17b, Stk26, Syt16, Taf1a, Tbc1d8, Tbr1, Tcof1, Tcp11l2, Tdo2, Tiam2, Timm17b, Timp4, Tmem121b,
Tmem154, Tmem198, Tmem247, Tnfrsf8, Tnik, Tnnc1, Tril, Trpc3, Tspan15, Ttc9b, Tyrp1, Ubox5, Ubtd2, Usp3, Usp46, Vipr1, Vopp1, Wdr62, Wiz, Wnt10a, Wnt3, Xkr7, Zdhhc14, Zic1, Zic2,
ZNF282

Down-regulated or lower (300):
Abca2, Abhd10, Abhd14b, Acad9, Ache, Acly, Adamts2, Adgrg2, Adprh, Aldh18a1, Aldh1a2, Aldh1l1, Aldoc, Alg2, Anapc2, Ankrd24, Ankrd33, Ankrd34b, Ap2m1, Apc2, Hap1, Arhgap36, Arhgdig, Arl10, Arl2,
Arpc2, Arrdc1, Asl, Atg16l2, Bcan, Bcap31, Bckdk, Bex3, Bin1, Blmh, Brd8, Bscl2, Bsg, C14ORF166, C2ORF42, Camk2d, Camta1, Carmil3, Cbr1, Cct4, Cd200, Cd81, Cd99l2, Cds2, Chd6,
Chga, Clcn5, Clcn6, Clu, Cmtm4, Col11a1, Col16a1, Comtd1, Copa, Copg2, Cpsf2, Cr1l, Crebl2, Crlf2, Cryab, Cryzl1, Cstf2, Ctif, Ctnna3, Cul4b, Daam2, Dad1, Ddhd1, Dennd1b, Dgkq,
Dhrs1, Dnajc15, Donson, Dpysl2, Dpysl5, Drc3, E2f3, Ece2, Eef2, Eid3, Eif2ak1, Eif3f, Eml2, Enah, Endod1, Entpd1, Evl, Fa2h, Faim2, FAM127A, FAM127C, Fbxo3, Fdps, Fgf14, Fgfr3,
Flywch2, Fzd8, Gabarap, Galns, Glra2, Gltp, Glul, Gmfb, Gnas, Gng11, Gpr137, Gpr37, Grin3a, Gtf3c6, Hdac11, Hdac2, Hdac3, Hdac6, Hectd2, Hes7, Hjurp, Hsf4, Hspa4l, Ifi204, Inpp5f,
Iscu, Itga10, KIAA0930, Kif5a, Kin, Klf7, Klhdc10, Lamp1, Lgmn, Lhx9, Limk2, Lpin1, Lrsam1, Maged2, Map3k10, Map4k2, Mapk9, Mastl, Mcrip2, Mfsd6, Mid1, Mns1, Mobp, Mpnd, Mrps22,
mt-Nd3, Naca, Nap1l2, Nap1l5, Ncam1, Ncs1, Ndn, Ndrg1, Ndrg2, Ndufa6, Ndufb8, Ndufs1, Ndufs8, Ndufv3, Nfx1, Ngdn, Nherf2, Nit2, Noc3l, Nol12, Nova1, Nr4a2, Nrsn2, Nsfl1c, Omg,
Oprl1, Orc3, Osbpl9, Pacs2, Paip2, Paip2b, Pcsk1n, Pdk3, Pelo, Pfdn2, Picalm, Pip4p1, Pld2, Plekhb2, Pllp, Plp1, Plscr3, Pnma8b, Pnpla6, Podxl2, Polr2m, Mbp, Prr18, Ptgds, Pwwp3a,
Pygb, Qdpr, Qki, Rab13, Rab3il1, Rabac1, Ran, Rasgrf1, Rasgrp3, Rbm14, Rbm38, Rbm6, Rbms3, Rcn2, Rdx, Reep5, Resp18, Rgs17, Rhbdd2, Rit2, Rnaseh2c, Rnf13, Rpl26, Rpl35a, Rpl37a,
Rpl6, Rpl8, Rpn2, Rps11, Rps16, Rps24, Rps28, Rps8, Samhd1, Sc5d, Scg2, Scnn1g, Scrib, Sdr39u1, Sec61g, Sez6l2, Sf3a1, Slbp, Slc25a11, Slc25a12, Slc27a4, Slc30a9, Slc35b2, Slc35f4, Slc6a11,
Slco3a1, Sod1, Sparc, Spock2, Ssr1, Stip1, Stmn3, Stmn4, Stx16, Stxbp1, Tapbp, TAZ, Tbc1d9b, Tfpi, Tm2d3, Tmed4, Tmem41b, Tnfrsf21, Tnrc6a, Top2b, Tppp3, Trabd, Traf5, Trip4, Trpc4ap,
Tsc22d4, Tspan6, Ttc3, Ttc39a, Tubb2a, Tulp4, Ube3a, Ubfd1, Ubr4, Uckl1, Ugdh, Uggt2, Vars1, Vdac3, Vegfb, Vwa5b2, Wdr6, Wnt1, Wsb1, Ywhaq, Zcchc12, Zdhhc20, Zfhx3, ZNF358, Znrd2

Gene set: Basic cell groups and regions
